Organism: Saccharomyces cerevisiae S288C
Source: Gene Ontology annotations
Aspect: cellular component
Evidence codes: IBA biological aspect of ancestor; IPI physical interaction

Genes annotated directly (3):
- DNL4: part of, IPI PMID:16388993; IPI with LIF1 PMID:17567543; IPI with NEJ1 PMID:17567543; IBA
- LIF1 (Lif1p): part of, IPI PMID:16388993; IPI with NEJ1 PMID:17567543; IPI with DNL4 PMID:17567543
- NEJ1 (Nej1p): part of, IPI with LIF1 PMID:17567543; IPI with DNL4 PMID:17567543; IBA

GO term: DNA ligase IV complex
A eukaryotically conserved protein complex that contains DNA ligase IV and is involved in DNA repair by non-homologous end joining; in addition to the ligase, the complex also contains XRCC4 or a homolog, e.g. Saccharomyces Lif1p.
Identifier: GO:0032807
Synonyms: DNA ligase IV-XRCC4 complex
Parent terms: is a nonhomologous end joining complex; is a nuclear protein-containing complex
